Organism: Saccharomyces cerevisiae S288C
Source: Saccharomyces Genome Database phenotype annotations

Genes whose perturbation gives this phenotype (2):
- MAP1 (methionine aminopeptidase MAP1): null, homozygous diploid, systematic mutation set PMID:24360837
- ZNG1 (GTP-dependent zinc transferase): null, homozygous diploid, systematic mutation set PMID:24360837

Phenotype: resistance to chemicals: decreased (monoterpene)
Parent terms: is a resistance to chemicals: decreased
